Organism: Candida dubliniensis CD36
Source: Gene Ontology annotations
Aspect: molecular function
Evidence codes: IEA electronic annotation

Genes annotated directly (1):
- SET2: enables, IEA

GO term: histone methyltransferase activity
Catalysis of the reaction: S-adenosyl-L-methionine + histone = S-adenosyl-L-homocysteine + methyl-histone. Histone methylation generally occurs on either an arginine or a lysine residue.
Identifier: GO:0042054
Synonyms: histone methylase activity; histone N-methyltransferase activity
Parent terms: is a protein methyltransferase activity; is a histone modifying activity
